Gene list: DCAF6
Species: Homo sapiens
Database: Enrichr library BioPlex 2017
Set type: proteins that physically interact with the named protein or belong to its complex
Resource: http://bioplex.hms.harvard.edu/

Genes (13):
BMP15, C10orf88, C1QTNF2, CALN1, DNAJB1, MAGEA1, MAGEA4, NR2E1, PIH1D1, TENT5A, VPS28, WDFY3, YAF2
